Influenza A virus (A/Ann Arbor/6/1960(H2N2)): curated Gene Ontology annotations
Source: UniProt-GOA
Evidence codes: ISS sequence or structural similarity

host cell cytoplasm (cellular component, GO:0030430)
- PA (Protein PA-X): located in, ISS

host cell nucleus (cellular component, GO:0042025)
- PA: located in, ISS
